Organism: Homo sapiens
Source: Enrichr library ENCODE and ChEA Consensus TFs from ChIP-X
Set type: target genes near binding peaks of a transcription factor in ChIP experiments

Genes (120):
- ACAD10 (acyl-CoA dehydrogenase family member 10)
- ACADVL (acyl-CoA dehydrogenase very long chain)
- ACYP1 (acylphosphatase 1)
- ADAMTSL5 (ADAMTS like 5)
- AGO2 (argonaute RISC catalytic component 2)
- AKAP8L (A-kinase anchoring protein 8 like)
- ALDOA (aldolase, fructose-bisphosphate A)
- ALKBH2 (alkB homolog 2, alpha-ketoglutarate dependent dioxygenase)
- ANKRD27 (ankyrin repeat domain 27)
- ANXA2 (annexin A2)
- AP1S1 (adaptor related protein complex 1 subunit sigma 1)
- ARHGAP27 (Rho GTPase activating protein 27)
- ASB6 (ankyrin repeat and SOCS box containing 6)
- ASS1 (argininosuccinate synthase 1)
- ATXN2 (ataxin 2)
- BAHD1 (bromo adjacent homology domain containing 1)
- BMAL2 (basic helix-loop-helix ARNT like 2)
- BRAP (BRCA1 associated protein)
- BRI3BP (BRI3 binding protein)
- CAPZB (capping actin protein of muscle Z-line subunit beta)
- CBFA2T2 (CBFA2/RUNX1 partner transcriptional co-repressor 2)
- CCND3 (cyclin D3)
- CDK2AP1 (cyclin dependent kinase 2 associated protein 1)
- CEP85 (centrosomal protein 85)
- CILK1 (ciliogenesis associated kinase 1)
- CKAP4 (cytoskeleton associated protein 4)
- CMTM4 (CKLF like MARVEL transmembrane domain containing 4)
- CNOT8 (CCR4-NOT transcription complex subunit 8)
- COG2 (component of oligomeric golgi complex 2)
- COPS8 (COP9 signalosome subunit 8)
- CYRIB (CYFIP related Rac1 interactor B)
- DERL3 (derlin 3)
- DHRS7 (dehydrogenase/reductase 7)
- DNAJC21 (DnaJ heat shock protein family (Hsp40) member C21)
- DUSP7 (dual specificity phosphatase 7)
- ELAVL1 (ELAV like RNA binding protein 1)
- FAM156A (family with sequence similarity 156 member A)
- FBXO9 (F-box protein 9)
- FDX2 (ferredoxin 2)
- GAB2 (GRB2 associated binding protein 2)
- GM2A (ganglioside GM2 activator)
- GTF3C5 (general transcription factor IIIC subunit 5)
- HEG1 (heart development protein with EGF like domains 1)
- HIGD1A (HIG1 hypoxia inducible domain family member 1A)
- HPCAL1 (hippocalcin like 1)
- INO80D (INO80 complex subunit D)
- IQCC (IQ motif containing C)
- ITM2C (integral membrane protein 2C)
- ITPK1 (inositol-tetrakisphosphate 1-kinase)
- KHK (ketohexokinase)
- LAGE3 (L antigen family member 3)
- LDLRAD1 (low density lipoprotein receptor class A domain containing 1)
- LMNB1 (lamin B1)
- LPCAT1 (lysophosphatidylcholine acyltransferase 1)
- LPIN1 (lipin 1)
- LYRM9 (LYR motif containing 9)
- MACROH2A1 (macroH2A.1 histone)
- MAP2K3 (mitogen-activated protein kinase kinase 3)
- MAP2K6 (mitogen-activated protein kinase kinase 6)
- MAPK7 (mitogen-activated protein kinase 7)
- MCUR1 (mitochondrial calcium uniporter regulator 1)
- MICU2 (mitochondrial calcium uptake 2)
- MIER2 (MIER family member 2)
- MIR326 (microRNA 326)
- MKNK1 (MAPK interacting serine/threonine kinase 1)
- MPRIP (myosin phosphatase Rho interacting protein)
- MTMR12 (myotubularin related protein 12)
- NAT10 (N-acetyltransferase 10)
- NECAP2 (NECAP endocytosis associated 2)
- NFE2L2 (NFE2 like bZIP transcription factor 2)
- NHLRC3 (NHL repeat containing 3)
- NTHL1 (nth like DNA glycosylase 1)
- OCIAD2 (OCIA domain containing 2)
- PLCXD1 (phosphatidylinositol specific phospholipase C X domain containing 1)
- PROSER1 (proline and serine rich 1)
- PSME1 (proteasome activator subunit 1)
- RAB35 (RAB35, member RAS oncogene family)
- RGS9BP (regulator of G protein signaling 9 binding protein)
- S1PR2 (sphingosine-1-phosphate receptor 2)
- SCLY (selenocysteine lyase)
- SDHC (succinate dehydrogenase complex subunit C)
- SEC22B (SEC22 homolog B, vesicle trafficking protein)
- SH3BP1 (SH3 domain binding protein 1)
- SLC25A35 (solute carrier family 25 member 35)
- SLC25A36 (solute carrier family 25 member 36)
- SLC25A51 (solute carrier family 25 member 51)
- SLC43A2 (solute carrier family 43 member 2)
- SLC67A1 (solute carrier family 67 member 1)
- SLFN5 (schlafen family member 5)
- SPN (sialophorin)
- SPRYD3 (SPRY domain containing 3)
- STARD4 (StAR related lipid transfer domain containing 4)
- STX6 (syntaxin 6)
- SYDE2 (synapse defective Rho GTPase homolog 2)
- SYNRG (synergin gamma)
- TAOK3 (TAO kinase 3)
- TBL1X (transducin beta like 1 X-linked)
- TGIF2 (TGFB induced factor homeobox 2)
- TIPE2 (TNF alpha induced protein 8 like 2)
- TKT (transketolase)
- TMCO4 (transmembrane and coiled-coil domains 4)
- TMED8 (transmembrane p24 trafficking protein family member 8)
- TMEM242 (transmembrane protein 242)
- TRNT1 (tRNA nucleotidyl transferase 1)
- TSC2 (TSC complex subunit 2)
- TYRO3 (TYRO3 protein tyrosine kinase)
- UBE2F (ubiquitin conjugating enzyme E2 F (putative))
- UBE2L3 (ubiquitin conjugating enzyme E2 L3)
- UNK (unk zinc finger)
- UQCC5 (ubiquinol-cytochrome c reductase complex assembly factor 5)
- WASF2 (WASP family member 2)
- WASHC3 (WASH complex subunit 3)
- ZDHHC20 (zDHHC palmitoyltransferase 20)
- ZNF219 (zinc finger protein 219)
- ZNF236 (zinc finger protein 236)
- ZNF282 (zinc finger protein 282)
- ZNF48 (zinc finger protein 48)
- ZNF579 (zinc finger protein 579)
- ZNF691 (zinc finger protein 691)
- ZNF746 (zinc finger protein 746)

Gene list: ZKSCAN1_ENCODE
